Organism: Xenopus tropicalis
Source: Gene Ontology annotations
Aspect: molecular function
Evidence codes: IBA biological aspect of ancestor

Genes annotated directly: enables, IBA (6):
- zp2 (zona pellucida glycoprotein 2)
- LOC100494768 (zona pellucida sperm-binding protein 4)
- zp4 (zona pellucida glycoprotein 4)
- zp4.2 (zona pellucida glycoprotein 4, gene 2)
- zp3 (provisional ortholog of zona pellucida glycoprotein 3)
- zp3.2 (zona pellucida glycoprotein 3 gene 2)

GO term: acrosin binding
Binding to acrosin, a protein that is found in the acrosomes of sperm and possesses protease and carbohydrate binding activities.
Identifier: GO:0032190
Parent terms: is a enzyme binding
